Organism: Pseudomonas aeruginosa PAO1
Source: Gene Ontology annotations
Aspect: cellular component
Evidence codes: EXP inferred from experiment

Genes annotated directly (2):
- wzm (LPS efflux transporter membrane protein): located in, EXP PMID:23223798
- wzt (ABC transporter): located in, EXP PMID:23223798

GO term: inner membrane pellicle complex
A membrane structure formed of two closely aligned lipid bilayers that lie beneath the plasma membrane and form part of the pellicle surrounding an apicomplexan parasite cell.
Identifier: GO:0070258
Parent terms: is a cellular anatomical structure; part of pellicle
